Set: SMARCE1
Species: Homo sapiens
Database: Harmonizome dataset NURSA Protein-Protein Interactions
Description: SWI/SNF related, matrix associated, actin dependent regulator of chromatin, subfamily e, member 1. The protein encoded by this gene is part of the large ATP-dependent chromatin remodeling complex SWI/SNF, which is required for transcriptional activation of genes normally repressed by chromatin. The encoded protein, either alone or when in the SWI/SNF complex, can bind to 4-way junction DNA, which is thought to mimic the topology of DNA as it enters or exits the nucleosome. The protein contains a DNA-binding HMG domain, but disruption of this domain does not abolish the DNA-binding or nucleosome-displacement activities of the SWI/SNF complex. Unlike most of the SWI/SNF complex proteins, this protein has no yeast counterpart. [provided by RefSeq, Jul 2008] (NCBI Entrez Gene Database, 6605)
Link: http://www.ncbi.nlm.nih.gov/gene/6605
Set type: interacting protein
Association: protein-protein associations by co-occurrence of proteins in complexes recovered using IP-MS
Measurement: protein complex by immuno-precipitation followed by mass spectrometry

Genes (6):
BCL7C, DPF2, ARID1B, SMARCC1, SMARCD1, SMARCD2
